BLTP3A (Homo sapiens): relations recorded in curated interaction databases

BLTP3A interacts with ACTL6B (BioGRID) [PMID 33961781]; ALDH3B1 (BioGRID) [PMID 33961781]; ARF6 (BioGRID) [PMID 35844135]; ARL1 (BioGRID) [PMID 35844135]; ARL10 (BioGRID) [PMID 35844135]; ARL8A (BioGRID) [PMID 35844135]; ARL8B (BioGRID) [PMID 35844135]; ATG16L1 (BioGRID) [PMID 37689310]; ATG9A (BioGRID) [PMID 34369648]; BAG6 (IntAct/BioGRID) [PMID 26496610]; BORCS8 (BioGRID) [PMID 33961781]; CALM1 (BioGRID) [PMID 33961781]; CALM2 (BioGRID) [PMID 33961781]; CALM3 (BioGRID) [PMID 33961781]; CALML3 (BioGRID) [PMID 33961781]; CBY1 (IntAct/BioGRID) [PMID 27173435]; CEP76 (IntAct/BioGRID) [PMID 27173435]; CREB3 (IntAct/BioGRID) [PMID 26186194, 28514442, 33961781]; CREB3L1 (IntAct/BioGRID) [PMID 28514442, 33961781]; CREB3L3 (BioGRID) [PMID 33961781]; DEF8 (IntAct/BioGRID) [PMID 28514442, 33961781]; DIO3 (BioGRID) [PMID 33961781]; DNAJC5 (BioGRID) [PMID 33957083]; DNMT1 (BioGRID) [PMID 29691401]; DYRK2 (IntAct) [PMID 32707033].
BLTP3A interacts with EPB41L5 (IntAct/BioGRID) [PMID 28514442, 33961781]; FAM131B (IntAct/BioGRID) [PMID 28514442, 33961781]; FIS1 (BioGRID) [PMID 33961781]; FOXK1 (IntAct/BioGRID) [PMID 25609649]; FOXK2 (IntAct/BioGRID) [PMID 25609649]; GDAP2 (IntAct/BioGRID) [PMID 27173435]; GOLGA1 (BioGRID) [PMID 34079125]; H1-2 (IntAct/BioGRID) [PMID 30021884]; H2BC9 (IntAct/BioGRID) [PMID 30021884]; HMG20A (IntAct/BioGRID) [PMID 26496610]; HMGA1 (IntAct/BioGRID) [PMID 30021884]; HNRNPD (IntAct/BioGRID) [PMID 26496610]; JUN (IntAct) [PMID 25609649]; KCNK3 (IntAct) [PMID 36012204]; KRT2 (BioGRID) [PMID 33961781]; LAMP2 (BioGRID) [PMID 34079125]; LAMP3 (BioGRID) [PMID 34079125]; LAMTOR1 (BioGRID) [PMID 34079125]; LINC01587 (BioGRID) [PMID 28514442, 33961781]; MMP24 (BioGRID) [PMID 33961781]; NEDD1 (IntAct/BioGRID) [PMID 26496610]; NPAS1 (BioGRID) [PMID 33961781]; NRK (BioGRID) [PMID 36736316]; NUP43 (BioGRID) [PMID 37689310]; PCNA (IntAct/BioGRID) [PMID 26496610].
BLTP3A interacts with POLE (IntAct/BioGRID) [PMID 30021884]; PRKN (BioGRID) [PMID 35256949]; RAB11A (BioGRID) [PMID 34079125]; RAB14 (BioGRID) [PMID 35271311]; RAB30 (IntAct/BioGRID) [PMID 28514442, 33961781]; RAB35 (BioGRID) [PMID 34079125]; RAB3B (BioGRID) [PMID 34079125]; RAB4A (BioGRID) [PMID 34079125]; RAB5A (BioGRID) [PMID 34079125]; RAB7A (BioGRID) [PMID 34432599]; RAB9A (BioGRID) [PMID 33961781, 34079125]; RAPGEF2 (IntAct/BioGRID) [PMID 26496610]; RASEF (BioGRID) [PMID 33961781]; RFXANK (BioGRID) [PMID 25752541]; RHOD (BioGRID) [PMID 31871319]; RHOF (BioGRID) [PMID 31871319]; RHOG (BioGRID) [PMID 31871319]; RHOH (BioGRID) [PMID 31871319]; RHOQ (BioGRID) [PMID 31871319]; RND2 (BioGRID) [PMID 31871319]; SGTB (IntAct/BioGRID) [PMID 26496610]; SLC7A6 (BioGRID) [PMID 35271311]; SSH3 (BioGRID) [PMID 33961781]; STK16 (IntAct/BioGRID) [PMID 28514442, 33961781]; STX6 (BioGRID) [PMID 34079125].
BLTP3A interacts with SYNCRIP (IntAct/BioGRID) [PMID 26496610]; TGOLN2 (IntAct/BioGRID) [PMID 29568061]; TIPARP (BioGRID) [PMID 35439318]; TP53 (IntAct) [PMID 34591642]; TSG101 (IntAct/BioGRID) [PMID 27173435]; UHRF1 (BioGRID) [PMID 15361834]; UQCC2 (IntAct/BioGRID) [PMID 27173435]; USP11 (IntAct/BioGRID) [PMID 26496610]; VIRMA (BioGRID) [PMID 29507755]; WDR5 (BioGRID) [PMID 33472061]; ZNF644 (IntAct/BioGRID) [PMID 26496610]; ZRANB1 (BioGRID) [PMID 35944360].